# herpes simplex

Organism: Homo sapiens
Source: Rat Genome Database disease ontology annotations
Evidence codes: EXP inferred from experiment; IAGP association of genotype and phenotype; IDA direct assay; IEP expression pattern; IMP mutant phenotype; ISO sequence orthology

A viral infectious disease that results in formation of lesions, located in mouth, located in face, located in genitalia, or located in hands, has material basis in Human herpesvirus 1 (Simplexvirus humanalpha1) or 2 (Simplexvirus humanalpha2), which are transmitted by direct contact with an active lesion or body fluid of an infected person.

Genes annotated directly (20):
- APOE (apolipoprotein E): IMP PMID:17101197
- C3 (complement C3): ISO PMID:11509581
- CCL2 (C-C motif chemokine ligand 2): ISO PMID:9544579
- CD1D (CD1d molecule): exacerbates, ISO PMID:18614643
- CD274 (CD274 molecule): ISO PMID:29669784
- CD40LG (CD40 ligand): ISO PMID:11134274
- CD8A (CD8 subunit alpha): ISO PMID:19151393
- DOCK8 (dedicator of cytokinesis 8): severity, ISO PMID:25776845
- IGF2BP1 (insulin like growth factor 2 mRNA binding protein 1): ISO PMID:30050136
- IL18 (interleukin 18): treatment, ISO PMID:9971824
- IL21 (interleukin 21): ISO PMID:16406655 | treatment, ISO PMID:19233474
- IL32 (interleukin 32): IEP PMID:28007920
- IL33 (interleukin 33): IEP PMID:26872602; ISO PMID:26872602
- IRF5 (interferon regulatory factor 5): susceptibility, IAGP PMID:20861862
- MBL1P (mannose binding lectin 1, pseudogene): ISO PMID:15498041
- MBL2 (mannose binding lectin 2): IDA PMID:15498041 | disease progression, IEP PMID:15498041 | susceptibility, IAGP PMID:19480845
- NECTIN1 (nectin cell adhesion molecule 1): EXP from CTD PMID:10729168
- NECTIN2 (nectin cell adhesion molecule 2): EXP from CTD PMID:10729168
- RIPK3 (receptor interacting serine/threonine kinase 3): exacerbates, ISO PMID:25316792; ISO PMID:30050136
- RPL30 (ribosomal protein L30): IDA PMID:7588575

Further genes annotated to more specific terms (45):
AQP4, ATM, CALCA, CALCR, CCL20, CCL5, CCR2, CCR5, CCR6, CX3CR1, CXCR3, EIF2AK2, GDNF, IDO1, IFNAR1, IFNB1, IFNG, IL10, IL1B, IL1RN, IL23A, IL3, IL33R, IRF3, IRF9,
KDR, LTA, MMP2, MMP9, NFE2L2, PALB2, RNASEL, SNORA31, STAT4, TBK1, TCF20, TICAM1, TLR2, TLR3, TLR4, TLR9, TNF, TRAF3, UNC93B1, VWF

Identifier: DOID:8566
Synonyms: Herpesvirus hominis disease
Parent terms: is a Viral Skin Diseases; is a Herpesviridae Infections
Child terms with annotated genes: herpes simplex virus keratitis (23); genital herpes (9); Herpes Simplex Encephalitis (26); eczema herpeticum (2)
